microRNA set: cell adhesive protein binding involved in bundle of His cell-Purkinje myocyte communication (GO:0086083)
Species: Homo sapiens
Database: miEAA, GO Annotations indirect mature

microRNAs (46):
hsa-let-7a-3p hsa-let-7b-3p hsa-let-7b-5p hsa-let-7e-5p hsa-let-7f-1-3p hsa-let-7f-2-3p hsa-miR-1-3p hsa-miR-1185-1-3p hsa-miR-1185-2-3p hsa-miR-124-3p hsa-miR-126-5p hsa-miR-155-5p hsa-miR-15b-5p hsa-miR-16-5p hsa-miR-186-5p hsa-miR-215-3p hsa-miR-222-3p hsa-miR-24-3p hsa-miR-25-3p hsa-miR-29a-3p hsa-miR-29b-3p hsa-miR-29c-3p hsa-miR-300 hsa-miR-30a-5p hsa-miR-30c-5p
hsa-miR-335-5p hsa-miR-34a-5p hsa-miR-381-3p hsa-miR-4666a-3p hsa-miR-4789-5p hsa-miR-494-3p hsa-miR-510-3p hsa-miR-544a hsa-miR-556-3p hsa-miR-5589-3p hsa-miR-5700 hsa-miR-603 hsa-miR-615-3p hsa-miR-6760-3p hsa-miR-7-5p hsa-miR-744-5p hsa-miR-8064 hsa-miR-8485 hsa-miR-9-5p hsa-miR-944 hsa-miR-98-3p
